Organism: Danio rerio
Source: FishEnrichr library GO Biological Process GeneRIF Predicted zscore
Set type: genes predicted for the term from their co-expression with genes already linked to it

Genes (74):
abrab agtpbp1 amotl2a brd2a cdh5 clcn2b col12a1a col12a1b csrp1a disp1 eng ep300a epas1b ephb4a ephb4b erbb2 fbn3 fermt2 fgfr1a fgfr2 frem1b gata4 heg1 hmcn2 hspg2
il6st itga5 itga8 itgb1a jag1b kank3 kdm6ba kdr kdrl ldb2a lrp5 ltbp3 macf1a mical2a mmp15a mmp15b mxtx2 myh10 myo18ab notch1b ntrk3a onecut1 pcdh17 pdgfra pdgfrb
pdlim5a plxnb2a.1 ppp2r3a prdm5 quob rock2a ror2 scrib sox5 sox9a sptan1 stat3 tbx20 tet1 tgfb1a tgfb2 tie1 tjp1a trpv4 vclb wnt5b wwtr1 zbtb4 zdhhc16a

Gene list: leucine catabolic process (GO:0006552)
